Organism: Homo sapiens
Source: Probes & Drugs

Targets (5):
- CHRNA3 (cholinergic receptor nicotinic alpha 3 subunit): cellular pActivity 6.97
- CHRNA4 (cholinergic receptor nicotinic alpha 4 subunit): biochemical pActivity 7.17
- CHRNA7 (cholinergic receptor nicotinic alpha 7 subunit): biochemical pActivity 7.24
- CHRNB2 (cholinergic receptor nicotinic beta 2 subunit): biochemical pActivity 7.17
- CHRNB4 (cholinergic receptor nicotinic beta 4 subunit): cellular pActivity 6.97

Compound: ANABASEINE
